peptide binding
Xenopus tropicalis, Gene Ontology annotations

Binding to a peptide, an organic compound comprising two or more amino acids linked by peptide bonds.

Identifier: GO:0042277
Parent terms: is a binding
Child terms with annotated genes: amyloid-beta binding (11); peptide antigen binding (6); neuropeptide binding (15)
Aspect: molecular function
Evidence codes: IEA electronic annotation; ISS sequence or structural similarity

Genes annotated directly (2):
- crip1 (cysteine-rich protein 1 (intestinal)): enables, ISS
- oprk1 (opioid receptor kappa 1): enables, IEA

Further genes annotated to more specific terms (31):
- apba1 (amyloid beta (A4) precursor protein-binding, family A, member 1)
- apba2 (amyloid beta (A4) precursor protein-binding, family A, member 2)
- apba3 (amyloid beta (A4) precursor protein-binding, family A, member 3)
- apbb1 (amyloid beta (A4) precursor protein-binding, family B, member 1 (Fe65))
- apbb2 (amyloid beta precursor protein binding family B member 2)
- apbb3 (amyloid beta (A4) precursor protein-binding, family B, member 3)
- col19a1 (collagen, type XIX, alpha 1)
- col25a1.2 (collagen, type XXV, alpha 1, gene 2)
- itgb2 (integrin subunit beta 2)
- itm2b (integral membrane protein 2B)
- LOC100498032 (somatostatin receptor type 2)
- LOC101734133 (melanin-concentrating hormone receptor 1-like)
- LOC105948244
- LOC108645255 (tyrosine-protein phosphatase non-receptor type substrate 1)
- mchr1 (melanin concentrating hormone receptor 1)
- mchr1.2 (melanin-concentrating hormone receptor 1, gene 2)
- mchr2 (melanin concentrating hormone receptor 2)
- mhc2-daa (major histocompatibility complex, class II, DA alpha)
- mhc2-dab (major histocompatibility complex, class II, DA beta)
- mhc2-dcb (major histocompatibility complex, class II, DC beta)
- mhc2-dma (major histocompatibility complex, class II, DM alpha)
- msr1 (macrophage scavenger receptor 1)
- npbwr1 (neuropeptides B/W receptor 1)
- oprd1 (opioid receptor delta 1)
- oprl1 (opiate receptor-like 1)
- oprm1 (opioid receptor, mu 1)
- sstr1 (somatostatin receptor 1)
- sstr2 (somatostatin receptor 2)
- sstr3 (somatostatin receptor 3)
- sstr4 (somatostatin receptor 4)
- sstr5 (somatostatin receptor 5)
